# Cfupn, Brain

Organism: Homo sapiens
Source: singleCellBase
Tissue: Brain

Markers, PMID 31168097 (1):
- BCL11B (BCL11 transcription factor B)

Papers: Individual brain organoids reproducibly form cell diversity of the Human cerebral cortex
